Disease: Alkuraya-Kucinskas syndrome
Species: Danio rerio
Database: Alliance of Genome Resources disease annotations
Description: A syndrome characterized by arthrogryposis, cerebral parenchymal underdevelopment, clubfoot, and global developmental delay with severe cases being incompatible with life that has material basis in homozygous or compound heterozygous mutation in the KIAA1109 gene on chromosome 4q27.
Identifier: DOID:0111555
Synonyms: ALKKUCS
Parent terms: is a autosomal recessive disease; is a syndrome; is a Neurodevelopmental Disorders
Evidence codes: IC inferred by curator; IEA electronic annotation

Associated genes (1):
- bltp1 (bridge-like lipid transfer protein family member 1): implicated, IC PMID:29290337 | implicated via orthology, IEA based on BLTP1 (Hsa)
